Organism: Caenorhabditis elegans
Source: TFLink, small- and large-scale evidence

Targets (35):
- akap-17A (RRM domain-containing protein)
- cap-2 (F-actin-capping protein subunit beta)
- cdc-48.1 (Transitional endoplasmic reticulum ATPase homolog 1)
- cox-5A (Cytochrome c oxidase subunit 5A, mitochondrial)
- ddp-1 (Mitochondrial import inner membrane translocase subunit Tim8)
- dnj-9 (J domain-containing protein)
- dnsn-1 (Downstream Neighbor of SoN homolog)
- eif-3.C (Eukaryotic translation initiation factor 3 subunit C)
- fbxb-58 (F-box associated domain-containing protein)
- fbxb-85 (F-box domain-containing protein)
- gmps-1 (putative GMP synthase)
- gpap-1 (Putative inositol monophosphatase 3)
- haf-3 (ABC transmembrane type-1 domain-containing protein)
- hex-3 (beta-N-acetylhexosaminidase)
- ifet-1 (Translational repressor ifet-1)
- ints-4 (Integrator complex subunit 4/Protein SIEL C-terminal Ig-like domain-containing protein)
- larp-1 (La-related protein 1)
- lig-4 (DNA ligase IV)
- lin-54 (CRC domain-containing protein;Protein lin-54)
- mog-4 (putative pre-mRNA-splicing factor ATP-dependent RNA helicase mog-4)
- mrck-1 (Serine/threonine-protein kinase mrck-1;non-specific serine/threonine protein kinase)
- nspc-17 (Nematode Specific Peptide family, group C)
- ntl-11 (CCR4-NOT transcription complex subunit 11;uncharacterized protein)
- rpb-11 (putative DNA-directed RNA polymerase II subunit RPB11)
- rpl-12 (Large ribosomal subunit protein uL11)
- rpl-15 (Large ribosomal subunit protein eL15)
- rpl-7A (Large ribosomal subunit protein eL8)
- rps-12 (Small ribosomal subunit protein eS12)
- rps-3A (Small ribosomal subunit protein eS1)
- sec-61.G (Protein transport protein Sec61 subunit gamma)
- set-21 (SET domain-containing protein)
- ska-3 (Spindle and Kinetochore-Associated protein homolog)
- sqd-1 (RRM domain-containing protein)
- ttc-7 (TPR_REGION domain-containing protein;Tetratricopeptide repeat protein 7 N-terminal domain-containing protein)
- wip-1 (WH2 domain-containing protein)

Transcription factor: ceh-32 (Homeobox protein ceh-32)
